Phenotype: abdominal ventral adult muscle precursor cell
Species: Drosophila melanogaster
Database: FlyBase phenotype annotations (phenotypic class, or the anatomical structure affected)
Description: An adult muscle precursor cell that is located in a ventral cluster of adult muscle precursors in an anterior abdominal segment. This cluster begins life as a single cell associated with the ventral branch of the segmental nerve (Bate et al., 1991) and connected to abdominal adult muscle precursor cells in the same segment by filopodia (Figeac et al., 2010). The cluster remains associated with this nerve through most of development, but migrates to the epidermal histoblast nests where muscle formation is initiated during metamorphosis (Bate, 1993).
Identifier: FBbt:00003251
Synonyms: VAMP; VaP; ventral adult muscle precursor; ventral adult muscle precursor cluster abdominal; ventral adult precursor
Parent terms: is a abdominal adult muscle precursor cell; part of anterior abdominal segment
Child terms with annotated genes: abdominal 1 ventral adult muscle precursor cell (1); abdominal 2 ventral adult muscle precursor cell (1); abdominal 3 ventral adult muscle precursor cell (1); abdominal 4 ventral adult muscle precursor cell (1); abdominal 5 ventral adult muscle precursor cell (1); abdominal 6 ventral adult muscle precursor cell (1); abdominal 7 ventral adult muscle precursor cell (1)

Genes whose perturbation gives this phenotype (1):
- slou (slouch): slou<286> PMID:10498687

Further genes annotated to more specific terms (1):
- numb (numb)
